Organism: Mus musculus
Source: miEAA, miRTarBase mature

microRNAs (3):
- mmu-miR-129-5p
- mmu-miR-1897-5p
- mmu-miR-3065-5p

microRNA set: Slc16a6
